Organism: Homo sapiens
Source: miEAA, miRBase Seed family mature

microRNAs (1):
hsa-miR-7850-5p

microRNA set: UUUGGAC
